Gene set: PIP(18:2(9Z,12Z)/18:0)
Species: Homo sapiens
Database: Harmonizome dataset HMDB Metabolites of Enzymes
Link: http://www.hmdb.ca/metabolites/HMDB09984
Set type: metabolite
Association: protein-metabolite associations by manual literature curation
Measurement: association by literature curation

Genes (80):
- ACAP1 (ArfGAP with coiled-coil, ankyrin repeat and PH domains 1)
- ASAP1 (ArfGAP with SH3 domain, ankyrin repeat and PH domain 1)
- ATP10A (ATPase phospholipid transporting 10A (putative))
- ATP10B (ATPase phospholipid transporting 10B (putative))
- ATP10D (ATPase phospholipid transporting 10D (putative))
- ATP11A (ATPase phospholipid transporting 11A)
- ATP11B (ATPase phospholipid transporting 11B (putative))
- ATP11C (ATPase phospholipid transporting 11C (ATP11C blood group))
- ATP8A1 (ATPase phospholipid transporting 8A1)
- ATP8A2 (ATPase phospholipid transporting 8A2)
- ATP8B1 (ATPase phospholipid transporting 8B1)
- ATP8B2 (ATPase phospholipid transporting 8B2)
- ATP8B3 (ATPase phospholipid transporting 8B3)
- ATP8B4 (ATPase phospholipid transporting 8B4 (putative))
- ATP9A (ATPase phospholipid transporting 9A)
- CAVIN2 (caveolae associated protein 2)
- INPP5D (inositol polyphosphate-5-phosphatase D)
- INPPL1 (inositol polyphosphate phosphatase like 1)
- PIGA (phosphatidylinositol glycan anchor biosynthesis class A)
- PIGB (phosphatidylinositol glycan anchor biosynthesis class B)
- PIGC (phosphatidylinositol glycan anchor biosynthesis class C)
- PIGF (phosphatidylinositol glycan anchor biosynthesis class F)
- PIGG (phosphatidylinositol glycan anchor biosynthesis class G (EMM blood group))
- PIGH (phosphatidylinositol glycan anchor biosynthesis class H)
- PIGL (phosphatidylinositol glycan anchor biosynthesis class L)
- PIGM (phosphatidylinositol glycan anchor biosynthesis class M)
- PIGN (phosphatidylinositol glycan anchor biosynthesis class N)
- PIGO (phosphatidylinositol glycan anchor biosynthesis class O)
- PIGQ (phosphatidylinositol glycan anchor biosynthesis class Q)
- PIGS (phosphatidylinositol glycan anchor biosynthesis class S)
- PIGT (phosphatidylinositol glycan anchor biosynthesis class T)
- PIGU (phosphatidylinositol glycan anchor biosynthesis class U)
- PIGV (phosphatidylinositol glycan anchor biosynthesis class V)
- PIGW (phosphatidylinositol glycan anchor biosynthesis class W)
- PIGX (phosphatidylinositol glycan anchor biosynthesis class X)
- PIGY (phosphatidylinositol glycan anchor biosynthesis class Y)
- PIGZ (phosphatidylinositol glycan anchor biosynthesis class Z (Gwada blood group))
- PIK3C3 (phosphatidylinositol 3-kinase catalytic subunit type 3)
- PIK3CA (phosphatidylinositol-4,5-bisphosphate 3-kinase catalytic subunit alpha)
- PIK3CB (phosphatidylinositol-4,5-bisphosphate 3-kinase catalytic subunit beta)
- PIK3CD (phosphatidylinositol-4,5-bisphosphate 3-kinase catalytic subunit delta)
- PIK3CG (phosphatidylinositol-4,5-bisphosphate 3-kinase catalytic subunit gamma)
- PIP4P1 (phosphatidylinositol-4,5-bisphosphate 4-phosphatase 1)
- PIP4P2 (phosphatidylinositol-4,5-bisphosphate 4-phosphatase 2)
- PISD (phosphatidylserine decarboxylase)
- PITPNA (phosphatidylinositol transfer protein alpha)
- PITPNB (phosphatidylinositol transfer protein beta)
- PITPNC1 (phosphatidylinositol transfer protein cytoplasmic 1)
- PITPNM1 (phosphatidylinositol transfer protein membrane associated 1)
- PITPNM2 (phosphatidylinositol transfer protein membrane associated 2)
- PITPNM3 (PITPNM family member 3)
- PLA1A (phospholipase A1 member A)
- PLCB1 (phospholipase C beta 1)
- PLCB2 (phospholipase C beta 2)
- PLCB3 (phospholipase C beta 3)
- PLCB4 (phospholipase C beta 4)
- PLCD1 (phospholipase C delta 1)
- PLCD3 (phospholipase C delta 3)
- PLCD4 (phospholipase C delta 4)
- PLCE1 (phospholipase C epsilon 1)
- PLCG1 (phospholipase C gamma 1)
- PLCG2 (phospholipase C gamma 2)
- PLCH1 (phospholipase C eta 1)
- PLCH2 (phospholipase C eta 2)
- PLCXD1 (phosphatidylinositol specific phospholipase C X domain containing 1)
- PLCXD2 (phosphatidylinositol specific phospholipase C X domain containing 2)
- PLCXD3 (phosphatidylinositol specific phospholipase C X domain containing 3)
- PLCZ1 (phospholipase C zeta 1)
- PLEKHA8 (pleckstrin homology domain containing A8)
- PLSCR1 (phospholipid scramblase 1)
- PLSCR2 (phospholipid scramblase 2)
- PLSCR3 (phospholipid scramblase 3)
- PLSCR4 (phospholipid scramblase 4)
- PLSCR5 (phospholipid scramblase family member 5)
- PLTP (phospholipid transfer protein)
- PREX1 (phosphatidylinositol-3,4,5-trisphosphate dependent Rac exchange factor 1)
- PTDSS1 (phosphatidylserine synthase 1)
- PTDSS2 (phosphatidylserine synthase 2)
- PTEN (phosphatase and tensin homolog)
- TPTE2 (transmembrane phosphoinositide 3-phosphatase and tensin homolog 2)
